Organism: Homo sapiens
Source: ChEA3 tissue library, prostate
Content: genes co-expressed with the factor in samples of this tissue

Co-expressed genes (300):
HEATR1, LARP4, CENPF, RPAP3, PPAT, TPR, TOPBP1, ZNF107, YOD1, DDX21, KNL1, POLQ, MAK16, CEP97, POGK, CKAP5, RP11-313J2.1, KIF21A, UTP20, PUS7, WDR43, SELENOI, SMC1A, SBNO1, GMPS,
NUP133, KNTC1, IPO7, DHX9, PARP1, NEK2, UCHL5, TOMM70, WDR36, NCR3LG1, SENP1, NUF2, DHX36, SCML2, HLTF, ZNF678, HSPD1, FANCD2, THAP5, EPRS1, POLR3B, UTP25, PHTF2, ZNF92, TFRC,
LEO1, TMPO, ZBTB11, NUP205, LIN54, NOLC1, UHMK1, DARS2, CCSAP, UTP15, FAM111B, KLHL11, FIGNL1, NEMP1, KRR1, XPO4, FANCM, MED1, APPL1, SERBP1, RAD54B, RBBP5, LIN9, GAS2L3, EXOC8,
ANKIB1, ZFP91, ZNF595, BUB1B, ANAPC1, AQR, CCNT1, TBK1, DBF4, SUZ12, BLTP3B, INTS2, ZNF41, BRCA1, TXLNG, NUP50, HOOK1, CKAP2, POLR1B, POLR2B, ZBTB41, ZNF800, STYX, KIF15, RFC1,
API5, PNPT1, SUPT16H, ARHGAP11A, JPH1, NUP155, IARS2, CACYBP, ACBD5, PRKDC, CAPRIN1, DTL, KIF2A, BAZ1B, NUP153, BRI3BP, GTPBP4, NUDT21, OPA1, TRMT10C, NUP107, TSR1, REST, MASTL, KIF14,
ZNF138, RAD51AP1, DCP2, SPRTN, CBX5, CYP51A1, CENPU, SUV39H2, CEP295, LRRC37A9P, FBXO45, C2orf69, TPP2, TCP1, ECT2, CAND1, MTDH, PTPN11, WDHD1, BMS1, USP13, ASPM, LRRC58, LMNB1, NKRF,
ERCC6L, NAA15, DNAJC13, TASOR2, CEP152, NEK4, CPSF2, CUL5, NUCKS1, PBK, QSER1, CDCA2, CCDC47, NUCLEOLIN, LTV1, MRPS30, KLHL8, ATF1, SOCS4, DLAT, HMMR, NUP160, BRCC3, FYTTD1, SMC4,
NOP14, CCNE2, GTPBP10, GSK3B, KPNB1, DDX10, DHFR, CPAP, CENPE, CIP2A, PAICS, FH, EIF3A, RPGRIP1L, RAD21, BRCA2, GXYLT1, MCM10, NCAPH, ATL3, SRPK1, IPO9, PRKAR2A, NOL11, PSMD12,
DNA2, ESCO2, DHX15, ZNF887P, WDR75, DNAJC22, PURB, CNOT1, PDSS1, DCLRE1A, PDHX, CCT6A, ARHGAP19, HAUS6, MTX3, SET, TRIM59, LBR, KIAA0586, NAA50, DNM1L, FXR1, TAF5, NLN, NUFIP2,
CYCS, NUSAP1, AGGF1, ZNF398, TIMELESS, NAA25, TDG, UBE4A, CS, SAXO6, ASCC3, BCCIP, CLPB, USP37, RSRC1, NEK7, ZNF367, GPR180, CTR9, CEP20, TIPRL, NUFIP1, U2SURP, ATAD5, SDAD1,
BRIP1, MDC1, BAG5, CEP128, IDE, TMEM209, WDR12, SUPV3L1, TOPORS, MCM8, MRPS35, XPOT, SENP2, EXOC5, WDR3, CKAP2L, UCK2, KIFBP, HNRNPU, MPHOSPH9, ABCE1, RTKN2, POLA1, TSNAX, TIPIN,
PTER, ZBTB33, GEMIN5, ARPP19, CLPX, ABCB10, E2F8, CCDC43, PANK3, SPDL1, UBE2T, PSMD1, DDIAS, ATR, HELLS, CNST, MKI67, GEN1, KIF11, CDC73, DSCC1, CSTF3, TICRR, MTPAP, DHX33

Transcription factor: AHCTF1 (AT-hook containing transcription factor 1)
